decreased mature ncRNA level
Schizosaccharomyces pombe, PomBase single-locus phenotype annotations

A cell phenotype observed in the vegetative growth phase of the life cycle in which the amount of mature non-coding RNA (ncRNA) measured in a cell is lower than normal. Total ncRNA or a specific ncRNA may be affected.

Identifier: FYPO:0006466
Synonyms: decreased mature ncRNA level during vegetative growth; decreased mature ncRNA transcript level; decreased mature non-coding RNA level; reduced mature ncRNA level
Parent terms: is a decreased RNA level during vegetative growth; is a altered mature ncRNA level during vegetative growth

Genes whose perturbation gives this phenotype (3):
- nup211 (nucleoporin nup211): nup211-1435* (partial_amino_acid_deletion, Not assayed or wild type, transcript expression level) PMID:41974504
- pof8 (LARP7 family RNA-binding protein Pof8/Lar7): pof8delta (deletion, gel electrophoresis) PMID:29422501
- rsm1 (zinc finger C3HC-type containing RNA export factor Rsm1): rsm1delta (deletion, transcript expression level) PMID:41974504
